Human papillomavirus 172 E7
Homo sapiens, Enrichr library Virus-Host PPI P-HIPSTer 2020

Set type: human proteins that interact, or are predicted to interact, with a virus or viral protein
Resource: http://phipster.org/

Genes (24):
- SRC (SRC proto-oncogene, non-receptor tyrosine kinase)
- UBD (ubiquitin like modifier D)
- FN1 (fibronectin 1)
- HNRNPK (heterogeneous nuclear ribonucleoprotein K)
- SMAD3 (SMAD family member 3)
- STAT1 (signal transducer and activator of transcription 1)
- SUMO1 (small ubiquitin like modifier 1)
- SUMO2 (small ubiquitin like modifier 2)
- GLIS3 (GLIS family zinc finger 3)
- SQSTM1 (sequestosome 1)
- EGFR (epidermal growth factor receptor)
- VCAM1 (vascular cell adhesion molecule 1)
- EZR (ezrin)
- GRB2 (growth factor receptor bound protein 2)
- ELAVL1 (ELAV like RNA binding protein 1)
- PCBP1 (poly(rC) binding protein 1)
- MSN (moesin)
- ITGA4 (integrin subunit alpha 4)
- BRCA1 (BRCA1 DNA repair associated)
- DPPA5 (developmental pluripotency associated 5)
- VARS1 (valyl-tRNA synthetase 1)
- STAT3 (signal transducer and activator of transcription 3)
- PCBP2 (poly(rC) binding protein 2)
- EGR1 (early growth response 1)
